# ZNF75A (zinc finger protein 75A)

Organism: Homo sapiens
Source: ChEA3 tissue library, adipose
Content: genes co-expressed with the factor in samples of this tissue

Co-expressed genes (300):
ADCY9, SIAE, GNL3, DDX39B, HINT3, CCAR1, CCNL1, SCAND3, AARS1P1, ABC8-43014700C16.1, AC005042.1, AC006335.10, AC006499.9, AC007322.3, AC007322.5, AC007742.3, AC008622.1, AC009121.1, LINC03052, AC010086.5, AC010141.8, AC010154.2, AC010518.3, AC011380.1, AC012363.1,
AC016734.1, AC017019.1, AC018902.1, AC022210.1, AC026449.1, AC055866.1, AC063956.1, AC063956.2, AC069157.1, AC069499.1, AC073130.2, AC087651.1, AC091304.1, AC097463.2, AC098784.1, AC104581.1, AC105009.1, AC126407.1, AC127391.3, AF196972.10, AL049872.1, AL133475.1, AL135842.1, AL138751.1, AL158839.1,
AL162426.1, AL356135.1, AP000350.7, AP001506.1, AP001888.1, BTG4P1, CDY12P, CDY13P, CDY15P, CDY19P, CDY8P, CH17-184J24.2, CH17-184J24.3, CH17-184J24.4, CH17-184J24.5, CH17-220P3.1, CH17-220P3.2, CH17-220P3.3, CH17-223I5.1, CH17-223I5.7, CLUHP2, COX6CP8, CR759815.1, CR847794.1, CT476828.1,
CT476828.10, CT476828.12, CT476828.13, CT476828.14, CT476828.15, CT476828.16, CT476828.17, CT476828.18, CT476828.19, CT476828.2, CT476828.23, CT476828.24, CT476828.25, CT476828.3, CT476828.4, CT476828.6, CT476828.7, CT476828.8, CT476828.9, CT47A10, CT47A2, CT47A3, CT47A4, CT47A5, CT47A6,
CT47A8, CT47A9, CTA-125H2.3, CTD-2031P19.4, CTD-2057D4.2, CTD-2194M22.1, CTD-2230M5.1, CTD-2526A2.6, CTD-3216D2.4, CU104787.1, DASS-23B5.2, DAZ3, DEFB105B, DEFB106B, DEFB113, DEFB117, DNAJC19P3, DNM1P30, DUX4L10, DUX4L11, DUX4L12, DUX4L14, DUX4L15, DUX4L21, DBET,
FABP5P13, FCF1P9, GNG5P1, GS1-309P15.3, GU182338.2, GU182343.7, GU182353.5, GU182354.3, GU182354.5, GU182355.5, GU182358.3, GU182360.3, HLA-N, HSFY6P, HSFY7P, HSFY8P, IGHD1-1, IGHD1-14, IGHD1-20, IGHD1-26, IGHD1-7, IGHD1OR15-1A, IGHD1OR15-1B, IGHD2-21, IGHD2OR15-2A,
IGHD2OR15-2B, IGHD3-16, IGHD3-22, IGHD4-11, IGHD4-17, IGHD4-23, IGHD4-4, IGHD4OR15-4A, IGHD4OR15-4B, IGHD5-12, IGHD5-18, IGHD5-24, IGHD5-5, IGHD5OR15-5A, IGHD5OR15-5B, IGHD6-13, IGHD6-19, IGHD6-25, IGHD6-6, IGHD7-27, IGHV1OR16-2, IGHVII-1-1, IGHVII-15-1, IGHVII-26-2, IGHVII-46-1,
IGHVII-49-1, IGHVII-53-1, IGHVII-62-1, IGHVII-65-1, IGHVII-67-1, IGHVIII-22-2, IGHVIII-25-1, IGHVIII-26-1, IGHVIII-47-1, IGHVIII-5-1, IGHVIII-5-2, IGHVIII-67-2, IGHVIII-82, IGHVIV-44-1, IGKV1-22, IGKV1-35, IGKV2-19, IGKV2-38, IGKV2D-19, IGKV2D-36, IGKV3-34, IGLV3-30, IGLV3-31, IGLVI-42, IGLVIV-66-1,
IGLVVI-22-1, KB-1582A10.2, KRT18P53, KRTAP19-10P, KRTAP19-11P, KRTAP19-9P, KRTAP20-4, KRTAP9-10P, KRTAP9-11P, KSR1P1, LL22NC03-23C6.15, LL22NC03-84E4.8, MED13P1, MICG, MOB1AP2, MRPS18BP1, MTCO1P56, MTCO2P32, MTCO3P46, MTND1P1, MTND2P3, MTND3P3, MTND6P1, NMTRS-TGA3-1, NUP210P2,
OFD1P13Y, OFD1P16Y, OFD1P9Y, OR2AD1P, OR2AS2P, OR2B4P, OR4M2, OR5T1, OR5T2, OR5T3, OR8I4P, PGBD4P5, PRAMEF28P, PRAMEF35P, PRYP2, RAB9AP2, RAB9AP5, RBBP4P6, RBMY2KP, RBMY3AP, REXO1L5P, REXO1L9P, RP1-197O17.3, RP1-300I2.3, RP1-37N7.7,
RP1-66C13.1, RP1-66C13.2, RP1-81D8.6, RP1-85D24.4, RP1-91N13.1, RP11-105L10.1, RP11-108F14.1, RP11-110F24.1, RP11-118E9.1, RP11-12K11.1, RP11-1437A8.2, RP11-1437A8.7, RP11-144A16.5, RP11-145M9.2, RP11-147B8.2, RP11-147B8.3, RP11-157B13.10, RP11-17E15.1, RP11-192B18.1, RP11-196I18.2, RP11-19P22.3, RP11-23E10.5, RP11-23E10.7, RP11-248E9.4, RP11-25L5.2,
RP11-265D19.8, RP11-266I3.7, RP11-27G13.5, RP11-31A23.1, RP11-324E6.8, RP11-338I24.1, RP11-344N17.13, RP11-359P18.8, RP11-363E6.1, RP11-366N18.5, RP11-370P15.1, RP11-373F14.1, RP11-373F14.2, RP11-378N18.1, RP11-395E19.5, RP11-401E14.3, RP11-421B23.2, RP11-429G17.2, RP11-432M8.21, RP11-432M8.4, RP11-435I10.6, RP11-448N11.3, RP11-453N3.7, RP11-463J7.3, RP11-467N20.6
